# LYMPHOCYTIC LEUKEMIA CELL

Organism: Homo sapiens
Source: Enrichr library TISSUES Curated 2025
Set type: genes or proteins expressed in a tissue or cell type
Resource: https://tissues.jensenlab.org/Search

Genes (2326):
AAGAB, AAK1, AATF, ABCC1, ABCC4, ABCF1, ABHD17A, ABL1, ABL2, ABLIM1, ABRAXAS1, ABRAXAS2, ACAA1, ACACA, ACAP2, ACBD3, ACBD5, ACD, ACIN1, ACLY, ACOD1, ADA, ADAM10, ADAMTS18, ADAR,
ADARB1, ADD1, ADD3, ADGRE5, ADGRL1, ADI1, ADNP, AEBP2, AFDN, AFF1, AFF2, AFF4, AFTPH, AGAP2, AGFG1, AGTPBP1, AHCTF1, AHNAK, AIDA, AKAP1, AKAP11, AKAP13, AKAP8, AKAP9, AKIRIN2,
AKNA, AKT1S1, AKT2, ALCAM, ALKBH5, ALS2, ALYREF, AMBRA1, AMMECR1L, AMPD2, AMPD3, ANAPC1, ANAPC2, ANAPC4, ANAPC5, ANKHD1, ANKLE2, ANKRD11, ANKRD13D, ANKRD16, ANKRD17, ANKRD27, ANKS1A, ANKS6, ANLN,
ANTXR1, ANTXR2, ANXA6, AP1AR, AP2A1, AP3B2, APBA1, APBB1IP, APBB2, APEH, ARAF, ARAP1, ARFGAP1, ARFGAP2, ARFGAP3, ARFGEF1, ARFGEF2, ARFIP1, ARHGAP11A, ARHGAP12, ARHGAP15, ARHGAP17, ARHGAP19, ARHGAP25, ARHGAP30,
ARHGAP32, ARHGAP35, ARHGAP39, ARHGAP4, ARHGAP45, ARHGAP5, ARHGAP9, ARHGDIB, ARHGEF1, ARHGEF11, ARHGEF12, ARHGEF16, ARHGEF2, ARHGEF26, ARHGEF6, ARHGEF7, ARID1A, ARID1B, ARID3A, ARID3B, ARID4A, ARID4B, ARL6IP4, ARMC1, ARMC10,
ARMCX3, ARPC3, ARPP21, ARSK, ARTN, ARVCF, ASF1A, ASMTL, ASPM, ASXL1, ASXL2, ATAD2, ATAD5, ATF4, ATF7IP, ATG3, ATG4B, ATG7, ATL2, ATP11B, ATP11C, ATP13A3, ATP1A4, ATP1B1, ATP2A2,
ATP2A3, ATP5F1A, ATP5F1B, ATP5IF1, ATP5ME, ATP7A, ATP8A1, ATRX, ATXN2, ATXN2L, ATXN7L3, AUTS2, BABAM1, BAD, BAG4, BAG6, BAHD1, BARD1, BATF3, BAZ1A, BAZ1B, BAZ2A, BBX, BCAR3, BCAS3,
BCCIP, BCL11A, BCL11B, BCL2L11, BCL2L2, BCL2L2-PABPN1, BCL7B, BCL7C, BCL9, BCLAF1, BCOR, BCR, BET1L, BICD2, BIN1, BIN2, BIRC2, BLM, BLOC1S3, BLTP3A, BLVRA, BMP2K, BNIP2, BOD1L1, BOK,
BOP1, BORA, BORCS5, BPIFB6, BPTF, BRAF, BRAT1, BRCA1, BRD1, BRD2, BRD3, BRD8, BRD9, BRF1, BRIP1, BRPF3, BRSK2, BRWD1, BSG, BST2, BTN2A1, BTN3A2, BTN3A3, BUB1, BUD13,
BYSL, BZW1, BZW2, C1QBP, C2CD2L, C2CD5, CAAP1, CABLES2, CACNA2D2, CACYBP, CADM1, CALM1, CALM2, CALM3, CAMK2D, CAMK4, CAMSAP1, CAMSAP2, CANX, CAP1, CAPN7, CARD11, CARMIL1, CARMIL2, CASC3,
CASKIN2, CASP8AP2, CBFA2T2, CBFA2T3, CBL, CBLL1, CBX5, CBX8, CCAR2, CCDC120, CCDC137, CCDC14, CCDC25, CCDC28B, CCDC43, CCDC6, CCDC61, CCDC82, CCDC86, CCDC88A, CCDC88B, CCDC88C, CCDC9, CCDC97, CCND3,
CCNE2, CCNH, CCNL1, CCNL2, CCNT2, CCNYL1, CCT3, CCT8, CD109, CD1B, CD1C, CD1D, CD207, CD226, CD247, CD28, CD2AP, CD38, CD3D, CD3E, CD44, CD47, CD48, CD5, CD7,
CD82, CD83, CD96, CDC16, CDC23, CDC25B, CDC27, CDC37L1, CDC40, CDC42EP4, CDC50A, CDC5L, CDCA2, CDCA3, CDCA5, CDCA7L, CDCA8, CDK1, CDK11B, CDK12, CDK13, CDK17, CDK2, CDK5RAP2, CDK6,
CDK7, CDKN2AIP, CDR2, CDS2, CDT1, CDV3, CEBPZ, CENPC, CENPF, CENPT, CENPU, CENPV, CEP131, CEP162, CEP170, CEP170B, CEP250, CEP41, CEP43, CEP55, CEP72, CEP76, CEP89, CERT1, CFAP44,
CGN, CHAF1A, CHAF1B, CHAMP1, CHCHD3, CHD1, CHD3, CHD4, CHD7, CHD8, CHD9, CHEK1, CHERP, CHMP7, CHRNA1, CHTF18, CIAPIN1, CIC, CIRBP, CIRSR, CIZ1, CKAP2, CKAP5, CLASP1, CLASP2,
CLASRP, CLCN7, CLDN12, CLDN15, CLDND1, CLINT1, CLIP1, CLK3, CLMN, CLN3, CLNS1A, CLPP, CLPX, CLSPN, CLTC, CLUH, CNKSR2, CNNM3, CNOT12, CNOT2, CNOT4, CNTN6, CNTNAP2, COASY, COG3,
COG6, COIL, COL6A2, COPA, COPB2, COPS7B, CORO1A, COX6C, CPEB1, CPSF1, CPSF2, CPSF4, CPSF6, CPSF7, CR2, CRAMP1, CREB1, CREBBP, CRIP2, CRKL, CRTC1, CRTC2, CRTC3, CRYBG1, CSNK1D,
CSNK1E, CSNK1G2, CSPP1, CSRP1, CSTF2, CSTF2T, CSTF3, CTCF, CTDSPL2, CTIF, CTNNA1, CTNNB1, CTPS1, CTR9, CTTN, CTU2, CUL4B, CUX1, CWF19L2, CYB561D2, CYBRD1, DAGLB, DAXX, DBF4, DBN1,
DBNL, DCAF1, DCAF10, DCAF5, DCAF6, DCLRE1C, DCP1A, DCP1B, DCP2, DCTN1, DCTN2, DDB2, DDI2, DDX10, DDX20, DDX24, DDX41, DDX42, DDX46, DDX51, DDX54, DDX55, DDX56, DDX59, DEF6,
DENND1A, DENND1B, DENND4A, DENND4C, DENR, DEPDC1B, DERPC, DGCR8, DHCR7, DHDDS, DHX16, DHX30, DHX34, DHX36, DIAPH1, DIDO1, DIP2B, DKC1, DLG1, DLST, DMAP1, DMTN, DMXL1, DMXL2, DNAAF2,
DNAJA1, DNAJA2, DNAJC1, DNAJC17, DNAJC2, DNAJC21, DNAJC5, DNAJC8, DNAJC9, DNM1L, DNM2, DNMT1, DNPH1, DNTTIP1, DNTTIP2, DOCK10, DOCK11, DOCK2, DOCK4, DOCK5, DOCK7, DOK1, DOK2, DOT1L, DPEP2,
DPEP3, DPF2, DPH2, DSG2, DSN1, DSPP, DTD1, DTL, DTNBP1, DUS3L, DVL2, DYNC1H1, DYNC1I1, DYNC1I2, DYNC1LI1, DYRK1A, E2F1, E4F1, EAPP, EBAG9, ECE1, ECT2, EDC3, EDC4, EEF1B2,
EEF1D, EEF2K, EFHD2, EFR3B, EGR1, EGR2, EHBP1, EHBP1L1, EHD1, EHMT2, EI24, EIF2A, EIF2AK2, EIF2B4, EIF2B5, EIF2S1, EIF2S2, EIF3A, EIF3B, EIF3D, EIF3F, EIF3G, EIF3J, EIF4B, EIF4EBP1,
EIF4EBP2, EIF4ENIF1, EIF4G1, EIF4G2, EIF4G3, EIF4H, EIF5, EIF5B, EIF6, EIPR1, ELAVL1, ELF2, ELF4, ELK4, ELMO1, ELOA, ELOF1, ELP3, EMB, EMC1, EMD, EME1, EML3, EML4, EMSY,
ENC1, ENGASE, ENO1, ENPP1, ENTHD1, EOMES, EP300, EP400, EPB41, EPB41L2, EPB41L5, EPN1, EPRS1, EPS15, EPS15L1, ERBIN, ERC1, ERCC6L, ERI1, ESF1, ESPL1, ESYT1, ESYT2, ETF1, ETS1,
ETV3, ETV6, EVI2B, EVL, EXOC1, EXOC4, EXOSC2, EXOSC9, EZH2, F5, FADD, FAF1, FAM114A2, FAM120A, FAM133B, FAM13A, FAM169A, FAM171A2, FAM234A, FAM234B, FAM53C, FAM76B, FAM8A1, FAM91A1, FANCE,
FARP2, FAT1, FBF1, FBRSL1, FBXO28, FBXO38, FBXO4, FBXO42, FBXW9, FCHO1, FEN1, FERMT2, FERMT3, FGD3, FGF16, FIP1L1, FKBP10, FKBP15, FKBP5, FLII, FLNA, FLNB, FLOT1, FLVCR1, FMNL1,
FNBP1, FNBP4, FNIP1, FNIP2, FOS, FOXC1, FOXJ2, FOXJ3, FOXK1, FOXK2, FOXN3, FOXO3, FRA10AC1, FRAS1, FRMPD4, FRY, FRYL, FTSJ3, FUBP1, FUBP3, FUNDC1, FUNDC2, FUS, FXR1, FXR2,
FYB1, FZR1, G3BP1, G3BP2, GAB2, GAK, GALNT5, GAPDH, GAPVD1, GAS2L1, GAS7, GATA3, GATAD2A, GATAD2B, GBP1, GCFC2, GCH1, GCN1, GCSAM, GDNF, GFPT1, GGA1, GGA2, GGT1, GIGYF1,
GIGYF2, GINS2, GIT1, GIT2, GLCCI1, GLE1, GMEB2, GMIP, GMPS, GNL1, GNL3, GNPDA1, GOLGA4, GOLGA8B, GOLGB1, GOPC, GORASP1, GORASP2, GPATCH2, GPATCH2L, GPATCH8, GPBP1L1, GPHN, GPKOW, GPS1,
GPSM1, GPSM3, GRAMD1A, GRAP2, GRB10, GRB2, GRIPAP1, GRK6, GRSF1, GSDMD, GSDME, GSK3A, GSK3B, GTF2B, GTF2F1, GTF2I, GTF3C1, GTF3C2, GTF3C3, GTF3C4, GTPBP1, GTPBP4, GTSE1, GYPC, GYS1,
GZMH, H1-10, H1-5, H3-3B, H3C13, H4C15, HACD3, HASPIN, HAUS6, HBS1L, HCFC1, HCLS1, HDAC1, HDAC2, HDAC3, HDAC4, HDAC7, HDAC9, HDGF, HDLBP, HEATR6, HEBP2, HECA, HECTD4, HELB,
HELZ, HERC1, HERC2, HEXIM1, HIPK1, HIRA, HIRIP3, HIVEP1, HIVEP2, HJURP, HLA-E, HLTF, HMBOX1, HMG20A, HMGA1, HMGCS1, HMGN1, HMGXB4, HNRNPA1, HNRNPA2B1, HNRNPA3, HNRNPC, HNRNPD, HNRNPDL, HNRNPH1,
HNRNPH2, HNRNPH3, HNRNPK, HNRNPM, HNRNPU, HNRNPUL1, HOMER2, HOMEZ, HP1BP3, HPS4, HPS5, HRNR, HSD17B4, HSF1, HSP90AA1, HSPA14, HSPA4, HSPA8, HSPD1, HTATSF1, HUWE1, HYOU1, IBTK, ICAM1, ICAM2,
ICAM3, ICAM5, ICE1, ICE2, IFI16, IFNAR1, IFT140, IFT38, IGF2BP2, IGF2BP3, IGF2R, IGSF8, IKBKB, IKZF1, IKZF2, IL1RAP, IL2RG, ILF3, ILRUN, IMPA1, INCENP, INF2, ING5, INO80, INPP4A,
INPP5F, INSR, INTS1, INTS10, IPO5, IPO8, IQCE, IQGAP2, IQSEC1, IRAK4, IRF2BP1, IRF2BP2, IRF2BPL, IRS1, ISL2, ITGA2, ITGA4, ITGA5, ITGAL, ITGAV, ITGB1, ITGB2, ITK, ITPKB, ITPR3,
ITPRID2, ITSN1, ITSN2, IVNS1ABP, IWS1, JADE1, JADE3, JAK3, JAKMIP1, JAM3, JMJD1C, JPT1, JPT2, JUN, JUND, KANK1, KANSL1, KANSL3, KAT5, KAT6A, KAT7, KBTBD2, KCNAB2, KCNH2, KCNH8,
KCTD12, KDM1A, KDM2A, KDM2B, KDM3B, KDM4B, KDM5A, KDM5C, KDM6A, KHDC4, KHDRBS1, KHSRP, KIDINS220, KIF13B, KIF1B, KIF1C, KIF21A, KIF21B, KIF22, KIF23, KIF2A, KIF2C, KIRREL1, KISS1, KLC1,
KLC3, KLC4, KLF12, KLF16, KMT2A, KMT2B, KMT2D, KMT5C, KNL1, KPNA2, KPNA3, KPNA4, KRI1, KRT1, KSR1, KTI12, L3MBTL3, LAIR1, LAMA5, LAMTOR1, LARP1, LARP1B, LARP4, LARP4B, LARP7,
LAS1L, LASP1, LATS1, LAX1, LCK, LCOR, LCP2, LDB2, LDHA, LEF1, LEMD3, LENG1, LEO1, LIMA1, LIMD1, LIN37, LIN9, LIPE, LMNB1, LMNB2, LMO7, LMTK2, LNPEP, LNPK, LOC112694756,
LPIN1, LPP, LPXN, LRBA, LRCH3, LRCH4, LRFN1, LRIF1, LRIG1, LRIG3, LRRC47, LRRC58, LRRFIP1, LRRFIP2, LRWD1, LSAMP, LSM12, LSM14A, LSP1, LTV1, LUC7L, LUC7L3, LY9, LZTS1, MACF1,
MACO1, MACROH2A1, MADD, MAF1, MAFK, MAGI1, MAML1, MANF, MAP1S, MAP2K2, MAP3K10, MAP3K11, MAP3K12, MAP3K2, MAP3K20, MAP3K3, MAP3K4, MAP3K7, MAP4, MAP4K1, MAP4K2, MAP4K4, MAP7D1, MAP7D3, MAP9,
MAPK1, MAPK14, MAPK3, MAPK6, MAPKAPK5, MAPT, MARCKSL1, MARF1, MARK3, MAST2, MAST3, MAT2B, MATK, MATR3, MAVS, MBD1, MBD4, MCC, MCM10, MCM3, MCM3AP, MCM4, MCM6, MCM7, MCRS1,
MDC1, MDH2, MDM2, MDN1, MDP1, MECP2, MED12, MED13, MED13L, MED14, MED24, MED4, MELK, MEN1, MEPCE, METAP1, METTL2B, METTL3, MEX3B, MFAP1, MFF, MFSD6, MGA, MICAL1, MICAL3,
MICALL1, MIDEAS, MIER1, MIER3, MIGA2, MINK1, MIOS, MIS18BP1, MKI67, MKNK2, MLH1, MLKL, MLLT10, MLLT3, MLLT6, MMACHC, MOCS2, MON1A, MORC2, MORC3, MPHOSPH10, MPHOSPH6, MPHOSPH8, MPHOSPH9, MPP2,
MPRIP, MPZL1, MRE11, MRGBP, MRPS16, MRTFA, MRTFB, MSL3, MSN, MTA1, MTA2, MTBP, MTCL1, MTDH, MTFR1L, MTMR14, MTMR2, MTMR3, MTMR9, MTRES1, MTSS2, MTUS1, MUS81, MVB12A, MYADM,
MYBBP1A, MYBL2, MYCBP2, MYDGF, MYEF2, MYH10, MYH9, MYNN, MYO18A, MYO18B, MYO5A, MYO9B, MYSM1, MZT2B, N4BP1, N4BP2, NAA15, NAB2, NACA, NACA2, NACC1, NADK, NAGK, NAP1L1, NAP1L4,
NARS1, NASP, NBAS, NBEAL2, NCAPD2, NCAPD3, NCAPG, NCAPH, NCAPH2, NCBP1, NCBP2, NCK1, NCK2, NCKAP5, NCKAP5L, NCOA2, NCOA3, NCOA5, NCOA7, NCOR1, NCOR2, NCSTN, NDC1, NDRG1, NDRG2,
NDRG3, NDUFAB1, NDUFB2, NDUFS3, NDUFV3, NECTIN1, NEDD1, NEDD4, NEDD4L, NEDD9, NEK4, NEK7, NEK9, NELFA, NELFB, NELFE, NEMF, NEO1, NF1, NFATC2, NFATC2IP, NFATC4, NFIA, NFIL3, NFIX,
NFKB1, NFRKB, NHERF1, NHSL3, NIBAN2, NIFK, NIN, NIPAL3, NIPBL, NISCH, NKAP, NKTR, NLK, NMD3, NOA1, NOAZFP, NOB1, NOC2L, NOC3L, NOL8, NOL9, NOLC1, NONO, NOP14, NOP2,
NOP56, NOP58, NOTCH2, NPM1, NPTN, NR2C2, NR3C1, NRBP1, NRDC, NSD2, NSFL1C, NSMCE2, NSRP1, NSUN2, NT5C, NT5E, NUCB2, NUCKS1, NUDCD3, NUFIP2, NUMA1, NUMB, NUP107, NUP133, NUP153,
NUP160, NUP188, NUP205, NUP210, NUP214, NUP35, NUP50, NUP62, NUP88, NUP93, NUP98, NUSAP1, OBI1, OCIAD1, ODF2, OGA, OGFR, OIP5, OSBP, OSBPL11, OSBPL3, OSBPL8, OSTF1, OSTM1, OTUD4,
OTUD5, OXR1, OXSR1, P2RY8, PA2G4, PABIR1, PABIR2, PABPN1, PACC1, PACS1, PACSIN3, PAG1, PAICS, PAK4, PALB2, PALLD, PALM2AKAP2, PANK1, PANK2, PANK4, PAPOLA, PAPOLG, PARD3, PARD6A, PARG,
PARN, PARP1, PATL1, PAX2, PAXBP1, PBRM1, PCBP1, PCBP2, PCF11, PCIF1, PCM1, PCNT, PCYT1A, PDAP1, PDCD11, PDCD4, PDCD5, PDE11A, PDE12, PDE4A, PDE7B, PDIA3, PDIA6, PDLIM1, PDLIM2,
PDPK1, PDS5A, PDS5B, PDZD7, PDZD8, PEBP1, PECAM1, PELO, PER1, PFAS, PFKFB2, PFKFB3, PFKP, PFN1, PGAM4, PGK2, PGM1, PGM3, PGRMC1, PGRMC2, PHACTR4, PHC1, PHC2, PHC3, PHF10,
PHF12, PHF14, PHF2, PHF20, PHF21A, PHF23, PHF3, PHF6, PHF8, PHIP, PHKA1, PHKA2, PHLDB2, PHRF1, PI4K2A, PI4K2B, PI4KA, PI4KB, PIAS1, PIEZO1, PIK3C2A, PIK3R1, PIK3R2, PIKFYVE, PINX1,
PIP4P2, PJA1, PJA2, PKM, PKN1, PKN2, PKP4, PLCG1, PLCG2, PLCL2, PLEC, PLEKHA1, PLEKHA5, PLEKHA7, PLXNA1, PLXNB1, PLXNB2, PMEPA1, PML, PMP22, PMPCB, PNISR, PNKP, PNN, POC5,
POGZ, POLA1, POLA2, POLDIP3, POLM, POLR1A, POLR1G, POLR2A, POLR3E, POM121C, PON3, POU3F2, PPA2, PPFIA1, PPFIA3, PPFIBP1, PPFIBP2, PPIA, PPID, PPIG, PPIL4, PPIP5K2, PPM1A, PPM1D, PPM1G,
PPME1, PPP1R12A, PPP1R12C, PPP1R13L, PPP1R14B, PPP1R18, PPP1R2, PPP1R35, PPP1R9B, PPP2R5E, PPP4R2, PPP4R3A, PPP6R1, PPP6R2, PPP6R3, PRAG1, PRCC, PRDM10, PRDX4, PRG2, PRIMPOL, PRKAA1, PRKAB1, PRKAB2, PRKACB,
PRKAR1A, PRKAR1B, PRKAR2A, PRKAR2B, PRKCA, PRKCD, PRKCI, PRKCQ, PRKD2, PRKDC, PRMT3, PRNP, PROC, PROM2, PRP4K, PRPF3, PRPF31, PRPF38A, PRPF38B, PRPF40A, PRPF6, PRPSAP2, PRR11, PRR12, PRRC2A,
PRRC2B, PRRC2C, PSD4, PSEN1, PSIP1, PSMA2, PSMA3, PSMA5, PSMC1, PSMC4, PSMD1, PSMD14, PSMD2, PSME3, PSMF1, PSRC1, PTGES2, PTGES3, PTK7, PTMA, PTPN11, PTPN18, PTPN23, PTPN6, PTPN7,
PTPRA, PTPRB, PTPRC, PTPRCAP, PTPRE, PTPRF, PTPRK, PTPRS, PTPRU, PUM1, PUM2, PURA, PURB, PUS7, PUSL1, PWP1, PWWP2A, PXDN, PXK, PYDC1, QRICH1, QSER1, R3HDM1, R3HDM2, RAB11FIP1,
RAB11FIP5, RAB1A, RAB3GAP1, RAB3IP, RAB8B, RABEP1, RABGEF1, RABL6, RACGAP1, RAD18, RAD21, RAD23A, RAD23B, RAD50, RAD54L2, RAD9A, RADIL, RAET1G, RALGAPA1, RALGAPB, RALY, RAMAC, RANBP1, RANBP10, RANBP2,
RANBP3, RANGAP1, RAP1GAP, RAP1GAP2, RAPGEF1, RAPGEF2, RASAL3, RASGRP4, RAVER1, RB1, RB1CC1, RBBP4, RBBP6, RBBP8, RBL1, RBL2, RBM10, RBM12, RBM14-RBM4, RBM15, RBM15B, RBM17, RBM23, RBM25, RBM27,
RBM3, RBM33, RBM34, RBM39, RBM5, RBM6, RBM7, RBM8A, RBMS2, RBMX, RC3H2, RCC2, RCOR1, RCOR3, RCSD1, REEP1, RELB, REPS1, RER1, RERE, RESF1, RETREG2, RETREG3, REV3L, RFFL,
RFTN1, RFX1, RFX7, RGCC, RGS14, RIC1, RIC8A, RIC8B, RICTOR, RIMS2, RING1, RIOK1, RIOK2, RIOX1, RIPK1, RMDN3, RNASE12, RNASE3, RNASEH1, RNASEH2A, RNF103-CHMP3, RNF113A, RNF130, RNF139, RNF14,
RNF168, RNF169, RNF20, RNF208, RNF213, RNF214, RNF34, RNF4, RNF8, ROBO3, ROCK1, ROCK2, RPAP3, RPL14, RPL18A, RPL22L1, RPL26L1, RPL31, RPL37, RPLP2, RPP30, RPP38, RPRD1B, RPRD2, RPS17,
RPS19BP1, RPS2, RPS3, RPS6KA3, RPS6KA5, RPS6KB1, RPS6KB2, RPS6KC1, RPS7, RPS8, RPTOR, RREB1, RRM2, RRN3, RRP12, RRP1B, RRP8, RRP9, RSBN1L, RSF1, RSL1D1, RSPO4, RTN4, RUBCN, RUNX1,
RYBP, SAAL1, SAC3D1, SACS, SAFB, SAFB2, SALL2, SAMD1, SAMD4B, SAP30, SAP30BP, SAP30L, SART1, SASH3, SASS6, SBF1, SBNO1, SCAF1, SCAF11, SCAF4, SCAMP3, SCAP, SCD, SCML2, SCRIB,
SDE2, SEC16A, SEC24B, SEC31A, SELL, SEMA4D, SENP3, SENP5, SENP7, SEPSECS, SEPTIN1, SEPTIN2, SEPTIN5, SEPTIN9, SERBP1, SERINC1, SESN1, SETBP1, SETD1A, SETD1B, SETD2, SETD5, SETMAR, SETX, SF1,
SF3A1, SF3A3, SF3B1, SF3B2, SFPQ, SFR1, SFSWAP, SGPL1, SGTA, SH3BGRL3, SH3BP1, SH3BP5L, SH3KBP1, SHANK3, SHC1, SHCBP1, SHKBP1, SHTN1, SIK2, SIK3, SIMC1, SIN3A, SIPA1L1, SIPA1L2, SIPA1L3,
SIRPG, SIRT1, SIRT2, SIRT3, SIX6, SKA3, SKAP1, SKI, SLAIN1, SLAIN2, SLAMF6, SLBP, SLC12A4, SLC12A6, SLC12A7, SLC19A1, SLC1A4, SLC1A5, SLC22A5, SLC23A1, SLC24A1, SLC25A46, SLC26A6, SLC29A1, SLC2A1,
SLC2A4, SLC35F2, SLC38A2, SLC39A14, SLC39A3, SLC39A6, SLC3A2, SLC44A2, SLC4A1AP, SLC4A2, SLC4A7, SLC5A10, SLC6A20, SLC6A4, SLC6A6, SLC7A1, SLC7A6OS, SLC9A1, SLK, SLX4, SMAP2, SMARCA2, SMARCA4, SMARCA5, SMARCAD1,
SMARCC1, SMARCC2, SMARCD2, SMARCE1, SMC1A, SMC3, SMC4, SMC5, SMC6, SMCR8, SMG1, SMG6, SMG7, SMG9, SMIM44, SMN1, SMN2, SMNDC1, SMTN, SNAPC4, SNAPC5, SNAPIN, SND1, SNIP1, SNRK,
SNRNP200, SNRNP70, SNRPA1, SNTB1, SNTB2, SNX1, SNX15, SNX16, SNX17, SNX2, SNX29, SNX5, SON, SORBS3, SORT1, SOS1, SP100, SP3, SPAG5, SPAG9, SPAST, SPATA2, SPATS2, SPC24, SPICE1,
SPINDOC, SPNS1, SPRY2, SPTAN1, SPTBN1, SQSTM1, SRC, SRFBP1, SRP72, SRPK1, SRPK2, SRRM1, SRRM2, SRRT, SRSF11, SRSF2, SRSF6, SSB, SSBP1, SSBP2, SSBP3, SSBP4, SSH2, SSR1, SSRP1,
SSX2IP, ST6GAL1, STAG2, STAM2, STARD3NL, STAT1, STAT5B, STAU2, STIL, STIM1, STK10, STK11IP, STK17B, STK24, STK26, STK38, STK39, STK4, STMN1, STPG1, STRIP1, STRN, STRN3, STRN4, STT3B,
STUB1, STX10, STX6, STX7, STXBP3, STXBP5, SUB1, SUDS3, SUGP1, SUGP2, SULT4A1, SUN2, SUPT20H, SUPT6H, SUPT7L, SURF2, SUV39H1, SUZ12, SV2A, SVIL, SYDE2, SYK, SYMPK, SYNE1, SYNE2,
SYNJ1, SYNJ2, SYNRG, SYTL1, TAB1, TACC1, TACC3, TAF1, TAF15, TAF1D, TAF3, TAF4, TAF6, TAF7, TAF9, TAF9B, TAGLN2, TAL1, TAMALIN, TANC2, TAOK1, TAPT1, TARDBP, TARP, TASOR,
TASOR2, TBC1D1, TBC1D10A, TBC1D10B, TBC1D10C, TBC1D12, TBC1D15, TBC1D22A, TBC1D22B, TBC1D25, TBC1D2B, TBC1D4, TBC1D5, TBC1D9B, TBCB, TCF12, TCF20, TCF7L1, TCOF1, TCP1, TDP1, TDRD3, TDRD7, TEC, TENM4,
TENT2, TENT4B, TERF2, TERF2IP, TESPA1, TET2, TEX2, TFDP1, TFDP2, TFEB, TFG, TFIP11, TFRC, TGM3, THEMIS, THOC5, THRAP3, THUMPD1, THY1, TIAM1, TICRR, TIMELESS, TJAP1, TJP2, TJP3,
TKT, TLE1, TLE2, TLE3, TLE4, TLK1, TLK2, TLN1, TM9SF3, TMCC1, TMED1, TMED10, TMEM131L, TMEM179B, TMEM184B, TMEM192, TMEM230, TMEM245, TMEM26, TMEM87A, TMEM87B, TMEM9, TMF1, TMIGD2, TMOD3,
TMPO, TMX1, TMX2, TNFAIP3, TNFRSF8, TNIK, TNIP1, TNPO3, TNRC18, TNRC6A, TNRC6B, TNRC6C, TOB1, TOB2, TOM1, TOM1L1, TOMM20, TOP2A, TOP2B, TOPBP1, TOPORS, TOR1AIP1, TOX4, TP53BP1, TP53BP2,
TP53I11, TP53RK, TPD52L2, TPI1, TPMT, TPPP, TPR, TRAF5, TRAFD1, TRAM1, TRAPPC12, TRERF1, TRIM24, TRIM28, TRIO, TRIP11, TRIP12, TRMT112, TRMT2A, TRMT61A, TROAP, TRPT1, TSC1, TSC2, TSC22D1,
TSC22D4, TSFM, TSHZ3, TSR3, TSSC4, TTC14, TTC7A, TTC7B, TTF1, TTK, TTLL12, TTLL4, TUBA1C, TUBB6, TUBGCP3, TUSC2, TWF1, TWF2, TXLNA, TXLNG, TXN2, TXNDC9, TXNL4A, TXNRD1, TYMS,
U2AF2, U2SURP, UBA1, UBA5, UBAP2, UBAP2L, UBASH3A, UBE2E2, UBE2O, UBE3A, UBE4B, UBFD1, UBL4A, UBL7, UBN1, UBR1, UBR2, UBR4, UBR5, UBXN1, UBXN2B, UBXN7, UCKL1, UFD1, UGGT2,
UHRF1, UIMC1, ULK1, UNG, UPF1, UPF3B, USO1, USP11, USP13, USP14, USP15, USP21, USP24, USP32, USP34, USP36, USP42, USP47, USP5, USP6NL, USP8, USP9X, UTP14A, UTP18, UTP20,
UTP3, UTRN, UVRAG, UVSSA, UXS1, VAMP4, VAMP5, VANGL1, VASP, VAV3, VCP, VCPIP1, VIM, VIPAS39, VIRMA, VPS13B, VPS13C, VPS13D, VPS26B, VPS50, VPS72, VRK3, VSIR, WAC, WAPL,
WAS, WASHC2A, WASHC2C, WBP11, WDCP, WDHD1, WDR1, WDR13, WDR20, WDR24, WDR3, WDR33, WDR44, WDR55, WDR59, WDR62, WDR7, WDR70, WDR75, WDR77, WDTC1, WEE1, WIPF1, WIZ, WNK1,
WNK2, WRAP53, WRN, WRNIP1, WTAP, WWOX, XKR8, XPC, XPO4, XPO6, XRCC1, XRCC4, XRCC5, XRCC6, XRN1, XRN2, YAF2, YAP1, YBX1, YBX3, YEATS2, YIF1B, YJU2, YLPM1, YRDC,
YTHDC2, YWHAB, YWHAG, YWHAH, YWHAQ, YWHAZ, YY1, ZAP70, ZBTB20, ZBTB21, ZBTB3, ZBTB44, ZBTB5, ZBTB7A, ZBTB8A, ZC3H11A, ZC3H13, ZC3H14, ZC3H15, ZC3H18, ZC3H4, ZC3H7B, ZC3H8, ZC3HAV1, ZC3HC1,
ZCCHC24, ZCCHC8, ZCRB1, ZDHHC5, ZEB1, ZFAND2B, ZFAND5, ZFC3H1, ZFPM1, ZFR, ZFYVE16, ZFYVE19, ZHX1, ZHX3, ZKSCAN1, ZMYM2, ZMYM5, ZMYND8, ZNF106, ZNF148, ZNF180, ZNF184, ZNF260, ZNF292, ZNF318,
ZNF362, ZNF395, ZNF407, ZNF446, ZNF451, ZNF462, ZNF496, ZNF521, ZNF536, ZNF593, ZNF598, ZNF600, ZNF609, ZNF638, ZNF639, ZNF652, ZNF687, ZNF7, ZNF777, ZNF830, ZNRF1, ZNRF2, ZRANB2, ZRANB3, ZYX,
ZZEF1
